Organism: Mus musculus
Source: MSigDB 2026.2.Mm, Mammalian Phenotype Ontology

Members (137):
4921509C19Rik Abca6 Abcb4 Abcg8 Acy3 Adamts18 Ank1 Ap4e1 Appl2 Atp11b Atp6v0d1 Atp6v1b2 Baz1a Bcl2l15 C1qtnf7 Ccdc66 Cdc42 Ceacam5 Cep290 Chd1 Cog6 Coq8b Cp Crlf3 Cubn
Cyp19a1 Ddc Ecrg4 Eif2b5 Eps15 Erfe Exd1 Exoc6 Fech Gabpb2 Gas7 Gcgr Glyr1 Gnl1 Gnptg Gpi1 Gpr146 Gpr15 Gprc5c Gramd2b Heph Hnrnph1 Hprt1 Il2ra Iqcj
Ireb2 Itga8 Kel Kitl Klk5 Lgmn Lpin2 Med10 Mkrn2 Mmaa Mmp11 Mospd1 Myct1 Myo1c Nefh Nfkb1 Nhlh2 Olah Pacsin2 Pate4 Pcdh18 Pex6 Pfdn6 Pigc Pla2g4e
Ppie Ppil6 Ppp1r15b Ppp5c Prf1 Prkab1 Prkag1 Prkdc Prpf40a Prss8 Psg16 Pxk Rab11b Rab40b Rai14 Rasa3 Rd3 Relch Retnlg Rhd Rnf10 Rpsa Sdhb Selenbp1 Sepsecs
Serpinf1 Shprh Slc11a2 Slc29a1 Slc29a3 Slc9a5 Smg9 Snx8 Sparc Spta1 Steap3 Strn4 Stx2 Supt4a Tal1 Tent5c Tex2 Tm2d1 Tm9sf2 Tmcc2 Tmem129 Tmprss6 Tomm40 Tpi1 Trf
Trnt1 Trpc2 Ttc39a Uck2 Usp12 Usp32 Wdr33 Wee1 Wnt6 Zfp275 Zfp280d Zfp574

Set: MP_DECREASED_MEAN_CORPUSCULAR_HEMOGLOBIN_CONCENTRATION
less than the normal Hgb/Hct; the average hemoglobin concentration in a given volume of packed red cells, calculated from the hemoglobin therein and the hematocrit, in erythrocyte indices
Exact source: MP:0005642
